Organism: Homo sapiens
Source: Enrichr library Cancer Cell Line Encyclopedia
Set type: genes highly expressed in a cancer cell line relative to other lines
Resource: https://portals.broadinstitute.org/ccle/home

Genes (209):
C1orf94, SLC5A6, PTCHD1, MB, VXN, POLR1E, ABCA13, SYT12, ZNF208, SPEM1, FILIP1, KY, AKR1E2, RGMA, SUPV3L1, MAGIX, CGREF1, PRPSAP1, STYXL2, LALBA, ACTL8, SIX3, TMEM8B, SCRG1, MRPS16,
RAC3, CPLANE2, CALML5, EN1, PRIMA1, MUC5B, LRP2, AGXT2, GPRIN2, ATG9B, MESP1, PPP2R5A, MESP2, CITED4, ARTN, SCARA5, CHCHD1, LCN1, PPFIA3, CIMAP1A, DNAJB12, SLC27A6, IL25, CNTN4, SF3B6,
CYP4Z1, MYOZ1, PRR34, ABRA, LOC100506795, ADGRB1, DDN, CRABP1, MSS51, JMJD4, STAC2, SDS, STK11IP, SECTM1, GAS2L2, LOC100506229, LOC100286922, MAPK15, TNFRSF10C, RASGEF1C, KANK4, SORBS2, EFHD1, PLPP7, ZSWIM8,
NRBP2, ABCB5, FAM107A, LOC145820, CAPS, TDRKH, ART3, CX3CR1, ENHO, TMEM254, DGAT2, ADGRG2, KCNQ4, RASD2, LMF1, LOC100506108, GATD1, TRPV6, NPY5R, LOC286359, PRLR, TLX1, ARHGEF26-AS1, CD14, BAIAP2L2,
MFAP3L, DTNB, TTC36, LPL, VTCN1, DCD, LYNX1, FUT3, ZIC4, KRT23, CROCCP3, TOGARAM2, ZNF300P1, KCNQ2, GALK1, GBGT1, SLC26A7, PADI2, DNAH11, ARL9, NDST2, NDRG2, KCNB1, NR2C2AP, PLAC8L1,
CPTP, CHRM1, ELF5, NOXO1, ATOH7, KRT9, FREM3, ENTREP3, PICK1, RYR3, PXDNL, SCGB2A2, LCT, ZG16B, TLR5, PPM1J, GASK1A, RHPN1-AS1, SCMH1, MUC15, BRINP3, CTNND2, ARHGEF10L, EDA, LOC100505554,
MUCL1, MAP3K6, UBAP2, SLC2A11, ECD, QRICH2, GABRP, TFCP2L1, OFCC1, PDLIM3, ATP13A4, TACR2, MEGF10, RHEX, IL12RB2, TMEM176B, LOC100507516, PPP1R1B, PDE8B, TRPS1, PCDHB4, PDILT, AZGP1, LINC01554, KLHL34,
HEY2, LOC100506088, AQP5, GABRA6, ERVV-1, SNORC, PRSS33, PLEKHA6, PPP1R1A, BOC, C1orf105, SYT7, LOC100505635, S100A1, ZNF473CR, RNF115, KRT16, LOC147670, GLYATL2, NPY1R, CHI3L2, LOC613126, ESYT3, ROPN1, CEP164,
DUOX1, SLC38A3, HSPB2, C11orf86, SLC25A35, C16orf78, PCDHB15, ASCC1, LOC283194

Gene list: HCC2157 BREAST
